Organism: Saccharomyces cerevisiae S288C
Source: Saccharomyces Genome Database phenotype annotations

Genes whose perturbation gives this phenotype (4):
- CSG2 (mannosylinositol phosphorylceramide synthase regulatory subunit): null, classical genetics, nitrogen starvation, increased accumulation of bioactive phytoceramides PMID:37349354
- SCH9 (serine/threonine protein kinase SCH9): null, classical genetics, acetic acid (140mM), mitochondrial phytoceramides increased relative to wild-type in acetic acid-treated cells PMID:29496584
- SCS7 (fatty acid alpha-hydroxylase): null, classical genetics, 15-fold increase in phytoceramide abundance, increasing from 5% in wt to 75% in the null mutant PMID:42320792
- SUR2 (sphingosine hydroxylase): overexpression, classical genetics, increase in phytoceramides from 5% in wt cells to 46% in the overexpression strain PMID:42320792

Phenotype: chemical compound accumulation: increased (phytoceramides)
Parent terms: is a chemical compound accumulation: increased
